U2-type catalytic step 1 spliceosome
Dictyostelium discoideum, Gene Ontology annotations

A spliceosomal complex that is formed by the displacement of the U1 and U4 snRNPs from the precatalytic spliceosome; the U2, U5 and U6 snRNPs remain associated with the mRNA. This complex, sometimes called the activated spliceosome, is the catalytically active form of the spliceosome, and includes many proteins in addition to those found in the U2, and U5 and U6 snRNPs.

Identifier: GO:0071006
Synonyms: major catalytic step 1 spliceosome; U2-type activated spliceosome
Parent terms: is a U2-type spliceosomal complex; is a catalytic step 1 spliceosome
Aspect: cellular component
Evidence codes: IBA biological aspect of ancestor; IEA electronic annotation

Genes annotated directly (1):
- ccdc94 (hypothetical protein): part of, IBA; IEA

Genes annotated directly: part of, IBA (5):
cwc2, DDB_G0271014, DDB_G0274995, DDB_G0290649, prp19
